# Blast Phase

Organism: Homo sapiens
Source: DisGeNET, all sources
Class: Neoplastic Process

Score 0.3 or more (2):
- BCR (BCR activator of RhoGEF and GTPase)
- AICDA (activation induced cytidine deaminase)

Score 0.1 to 0.3 (8):
ABL1, RUNX1, CD34, CCR7, MECOM, EVPL, MTTP, TP53

Score below 0.1, mostly text-mined (289):
CDKN2A CNTNAP1 ABCB1 CTNNB1 FLT3 HOXA9 NRAS WT1 IGH MDM2 NUP98 PSMB6 YY1 IKZF1 TBC1D9 DLL1 H3P10 ANPEP DNTT ETV6 FANCB HES1 IDH1 IDH2 IFNA1
IFNA13 IGF1 IL1B JAK2 KIT MYB MYC VEGFA PRDM2 MBD2 PRAME MSI2 ASXL1 MIR150 ADAR OPN1SW CALCA RUNX1T1 CD33 CDKN2B CSF2 DNMT1 EIF4E FGFR1 GATA1
GATA2 IRF8 IL2 IMPA1 LBR MMP9 MPL ABCC1 NPM1 PRKN PTPA RBP2 SMARCB1 TRBV20OR9-2 TNF BRAP POLM MEG3 DDX43 BACH2 FIP1L1 MIR21 ACTB ALB ALOX5
ANXA5 APAF1 FAS RHOA BMAL1 ATM ATP5F1E BAX BCAT1 CCND1 BCL2 BCL2L1 BCL6 BCS1L BMI1 CALR CBL CCND2 CD9 CD14 CDH1 CDH13 CDK2 CDK4 CDK6
CDKN1B CDKN1C CEBPA CEBPD CREBBP CSF3R DAPK1 DCC GADD45A DNMT3B E2F1 EDNRB ELN EN2 ENPEP EP300 EPHB4 EPO ERG ETS1 ETS2 F2R FHIT FOXO3 FOS
FUSE FUT1 FUT4 GSK3B GYPA GYPB GYPE H2AX HDAC1 HIC1 HLA-DRB1 HMMR HMOX1 HNRNPK HOXA4 HOXA5 HRAS HSPA4 HSP90AA1 ICAM1 IFNG IGF2 IGLC1 IL2RA IL6
ITGB2 KRAS LEPR LIF LYZ SMAD1 MDM4 MECP2 MLH1 KMT2A MME MMP2 MPO MPP1 MSH3 NCAM1 OPRK1 P4HB FURIN PCBP2 PCNT PCYT1A PDGFRB ABCB4 SLC25A3
PPP2R2B MAPK8 MAPK9 PSMD12 PTEN PTHLH PTPN1 PTPN11 RAC1 RAF1 ROS1 RPL22 RPS6KB1 RREB1 SCT CXCL12 SET SETMAR SFRP2 SIPA1 SLC25A1 FSCN1 SRC STAT5A STAT5B
TFAP2A TNFRSF1A TP73 UNG VPREB1 WAS WNT1 WNT3 WNT5A CXCR4 HMGA2 CDR3 TKTL1 GFI1B MAD1L1 PIK3R3 ELP1 MKNK1 AKR1C3 EIF3A TNFSF10 PROM1 CCNA1 BCL10 SOCS3
ARHGEF1 AKAP12 CTR9 ESPL1 SH2B3 CHAF1A CIB1 MRPL28 SUB1 IMMT POLG2 COBLL1 ZHX2 PEG10 ZNF423 SF3B1 SUZ12 RAB3GAP2 GNL3 SGSM3 NXT1 PIK3R4 LEF1 BCL11A H2BC12L
TET2 MBNL3 CFC1 LTB4R2 RALGAPB CIP2A EBF2 CDCP1 BCL11B MARCKSL1 WLS ASRGL1 ARHGAP24 CDCA7 NUDCD1 LHX4 RBM45 SLCO6A1 PACRG A2ML1 RTL3 RTL4 H3P44 GSTK1 RTL1
MIRLET7B MIR147A MIR182 MIR96 MIR17HG MIR328 MIR451A NCF1 SFTPA1 BSPH1 MIR1275 LOC102724334 CERNA3 H3P9

UMLS: C0005699
